GO term: regulation of amyloid precursor protein catabolic process
Species: Homo sapiens
Database: Gene Ontology annotations
Description: Any process that modulates the frequency, rate or extent of amyloid precursor protein catabolic process.
Identifier: GO:1902991
Synonyms: regulation of amyloid precursor protein breakdown; regulation of amyloid precursor protein catabolism; regulation of amyloid precursor protein degradation; regulation of APP catabolic process; regulation of APP catabolism
Parent terms: is a regulation of protein metabolic process
Regulates: regulates amyloid precursor protein catabolic process
Child terms with annotated genes: regulation of amyloid-beta formation (55); negative regulation of amyloid precursor protein catabolic process (36); positive regulation of amyloid precursor protein catabolic process (27)
Aspect: biological process
Evidence codes: IDA direct assay; IEA electronic annotation; IGI genetic interaction; IMP mutant phenotype

Genes annotated directly (5):
- ABCA7 (ATP binding cassette subfamily A member 7): involved in, IMP PMID:26260791; IEA
- APOE (apolipoprotein E): involved in, IDA PMID:28164773
- CHRNA7 (cholinergic receptor nicotinic alpha 7 subunit): involved in, IGI with APP PMID:20708605
- FKBP1A (FKBP prolyl isomerase 1A): involved in, IGI with APP (has input APP) PMID:24499793
- PICALM (phosphatidylinositol binding clathrin assembly protein): involved in, IMP PMID:24577224

Further genes annotated to more specific terms (57):
IFNGR1, MIR186, RTN1, FLOT2, MIR153-1, RTN3, MIR16-1, RTN4, MIR15B, GGA3, CSNK1E, ROCK2, SP1, RELA, BIN1, SLC2A13, ABCG1, GSK3A, LYN, MIR29B1, AGER, GSAP, PRNP, ABCA2, TMED10,
MIR103A1, MIR298, IGF1, NTRK2, RANBP9, SORL1, PIN1, MIR107, MIR15A, TNF, MIR29A, ADAM10, APP, EPHA4, IFNG, RECK, MIR206, CASP3, EFNA3, MIR361, MIR24-1, CLU, DYRK1A, EFNA1, LRRTM3,
MIR339, MIR455, MIR29C, HAP1, GDPD5, RTN2, ROCK1
